Organism: Homo sapiens
Source: ChEA3 tissue library, breast
Content: genes co-expressed with the factor in samples of this tissue

Co-expressed genes (300):
ST14 ZNF812P TMEM265 PXMP4 ARMC12 LARGE2 CNOT12 NECTIN4 GRAMD2A PGC SPINT1 CTB-147C22.3 GOLGA7B TTC9 VCX3B C11orf52 TMEM79 SLC22A23 PRSS8 VIPR1 JUP CLDN4 VCX2 PCDH1 CRYBG2
GGT7 CD2BP2 VCX3A AC234582.2 KLF16 RAP2CP1 ULBP3 TRPM2 WNT9A FAM110C CACNA1I VCX SLC29A2 CSAG2 DHCR24 BRINP1 ALDH3B2 RP11-456N14.6 CKMT1A SLC35H1 PRRG2 CKMT1B PRSS22 LHX5 KLF7
PIP CD82 SDC1 SLCO3A1 RP11-125H8.1 HMX1 OR8T1P FDPSP6 GAPDHP34 SOX30 GPR6 OR5D3 OR2S2 MIPEPP2 MTND6P1 AC008173.1 PIGPP2 RP11-703P11.1 RP11-468N14.6 C11orf42 OR4S2 PRSS58 OR4C50P RPS15AP7 CTD-2533K21.3
CAPNS2 OR52H2P RP11-548K12.12 OR10AB1P RP1-127L4.10 OR7G15P OR10J1 RPA2P2 RP11-432M8.1 CIMIP7 ARTN NAB2 OR4C2P OR13C7 OR2AT2P KCNJ18 OR9M1P MIX23P2 RP11-611O2.2 OR7E148P RBM22P12 RP11-147B8.1 HK2P1 RP11-30P21.2 MT1JP
DNAJC19P9 ATG3P1 UBQLN3 SIGLEC7 OR2AM1P TPM3P3 AMELY TMEM132A OR4D2 OR2M7 DLG4 HSPD1P14 CRABP2 MST1R KCNG2 USF2 SQOR TSKS OR7G3 RCVRN FAM219A MTCO2P6 FAM110A IGLV8OR8-1 C16orf90
RP11-235D19.4 ABHD17AP4 PTTG2 RP11-308N19.5 RP11-548K12.13 CTD-2620I22.2 ARHGAP27 ENO4 RNF126 RP11-40H19.1 OR3A1 OR4D1 RPS23P1 RP11-494M8.1 ZDHHC5 GPR45 RP11-632K21.3 CCDC70 TMEM184A DUSP26 TMEM139 OR1L6 OR11H4 METTL13 RTL1
VGLL1 OR52Z1 RP11-558F24.2 FHDC1 MAGEC2 CTD-2054N24.1 BAIAP2L1 RBM17P3 OR2T34 PSEN2 OR10J8P SPRR2B CTD-2270N23.1 BTF3P11 OR2F1 CFAP65 OR7C2 TRPV6 RP11-747I9.1 KCTD8 OR10J3 HROB BMS1P21 SDR16C5 OR4D7P
NDUFS8 FSHB COX6CP2 CRB3 ADAT3 VSIG10L OR1J1 AAAS SRPRA SIGLEC17P RP11-384B12.2 OR2D2 AP004289.2 AC006026.9 SSX2 CDH10 RNF157 SPATC1 RP11-735A19.2 TAAR8 ADGRG1 RP11-265B8.5 DDR1 RP1-142F18.2 RP11-560I19.2
ZCCHC3 B3GNT3 RP3-406C18.2 OR52N4 GGCT RP11-368M16.10 BCL9L GJA8 CYP26A1 C22orf31 ARRDC1 UNC5CL HMX3 KDM4E NRXN1 PLXNB2 CTD-2613O8.1 EPHA1 FAM27E3 CTNND2 DUX4L4 PACSIN1 SMPDL3B IVL OR7A3P
IFITM5 CNGA2 NYAP1 FMO4 CACYBPP1 AC234582.1 LIMK2 CCDC134 FOXB2 SLC10A4 TMEM63B RP11-178D12.2 MAPKAPK3 ASIC5 SLC16A6P1 PGAM2 MRPS11P1 RP11-452K12.6 PITPNM2 CCDC60 RABEPKP1 DNAJB2 CAMKV FIBCD1 NECTIN1
SLC20A2 PIGO NPM1P10 RPL7P34 KDF1 MUC1 DQX1 ARHGEF37 ZBTB7B LSR GTF3AP1 KCNQ4 NXF2 HNRNPCP3 SLC9A1 EEF1A1P32 ELF5 KIAA0040 PKP3 ATP1A1 EPS8L1 PRKACG ZNF736P9Y KLRG2 DLX3
TP53I11 NDFIP1P1 P2RX2 LOC440461 BRD7P2 GRIN2D BHLHE22 RP11-306K13.1 RHOV LYPD3 AC108938.5 RP11-69L16.5 FAM186B OR52U1P SERINC2 SYVN1 BAHD1 OR8C1P SEMG1 LRFN1 C8orf58 OR52K3P GAGE12J PGAM1P5 ENTPD2

Transcription factor: SP6 (Sp6 transcription factor)
